microRNA set: MYO1C
Species: Homo sapiens
Database: miEAA, miRTarBase mature

microRNAs (52):
hsa-let-7b-5p hsa-miR-1287-5p hsa-miR-1289 hsa-miR-137-3p hsa-miR-181a-2-3p hsa-miR-181b-5p hsa-miR-18a-3p hsa-miR-193b-5p hsa-miR-204-3p hsa-miR-211-3p hsa-miR-27a-3p hsa-miR-3135b hsa-miR-3150b-3p hsa-miR-3170 hsa-miR-3179 hsa-miR-3198 hsa-miR-3202 hsa-miR-324-5p hsa-miR-34a-5p hsa-miR-3692-5p hsa-miR-4270 hsa-miR-4294 hsa-miR-4309 hsa-miR-4438 hsa-miR-4441
hsa-miR-4444 hsa-miR-4646-5p hsa-miR-4668-5p hsa-miR-4731-5p hsa-miR-4747-5p hsa-miR-4784 hsa-miR-5196-5p hsa-miR-548e-5p hsa-miR-5584-5p hsa-miR-5589-5p hsa-miR-570-3p hsa-miR-5702 hsa-miR-582-3p hsa-miR-6509-3p hsa-miR-6754-5p hsa-miR-6807-5p hsa-miR-6825-5p hsa-miR-6849-3p hsa-miR-6855-5p hsa-miR-6872-3p hsa-miR-7106-5p hsa-miR-7151-3p hsa-miR-7155-5p hsa-miR-765 hsa-miR-9-5p
hsa-miR-924 hsa-miR-92a-3p
